Organism: Sus scrofa
Source: Gene Ontology annotations
Aspect: cellular component
Evidence codes: IBA biological aspect of ancestor; IEA electronic annotation

Genes annotated directly (3):
- PKD1 (polycystin 1, transient receptor potential channel interacting): located in, IEA
- EPCIP (exosomal polycystin 1 interacting protein): is active in, IBA | located in, IEA
- HSPD1 (heat shock protein family D (Hsp60) member 1): located in, IEA

GO term: migrasome
A vesicular organelle that forms on retraction fibers behind migrating cells and mediates the release of cytoplasmic contents during cell migration.
Identifier: GO:0140494
Parent terms: is a intracellular membrane-bounded organelle
